PFOCR Pathway Figure Associations 2023
Organism: Homo sapiens
Source: Harmonizome

DES, LPA, MAG, PC (PMC3234195__F1; Petroleum diesel, biodiesel, and ethanol (Pathway Figure Optical Character Recognition, ))
APC, CER1, JUN, MMP7, MYC, WIF1 (PMC2491599__F2; Wnt canonical signaling pathway (Pathway Figure Optical Character Recognition, ))
CD40, IL6, TGFB1, TGFBI, TSLP (PMC3062538__F5; The regulation of IgA class switching. (Pathway Figure Optical Character Recognition, ))
KL, MYCL, PPID, TGM2 (PMC2884164__F5; Significant signaling pathway networks mined from pituitary adenoma comparative dataset (Pathway Figure Optical Character Recognition, ))
CAD, GAS2, NAIP, ROCK1, TNF (PMC2780914__F3; Transmigration causes differential expression of genes in the apoptosis pathway (Pathway Figure Optical Character Recognition, ))
APC, FYN, TEC (PMC2757291__F6; The SLAM-Associated Protein (SAP)/Fyn/PKCθ Pathway is Required for Thymocyte-mediated CD4 T Cell Development (Pathway Figure Optical Character Recognition, ))
DHFR, DHODH, UCK2, UMPS (PMC2258259__F1; Metabolic pathways involved in pyrimidine metabolism (Pathway Figure Optical Character Recognition, ))
CEBPD, GAB1, GRB2 (PMC3070611__F3; One experimental result of identified pathways from ovarian expression data (Pathway Figure Optical Character Recognition, ))
EZH2, MECP2, PRC1 (PMC2819585__F7; MeCP2 controls an epigenetic pathway that promotes myofibroblast transdifferentiation and fibrosis (Pathway Figure Optical Character Recognition, ))
AQP3, AQP4, AQP5, CFTR, NAV2, VIP (PMC2929731__F8; cAMP-activated Ca2+ signaling is required for CFTR-mediated serous cell fluid secretion in porcine and human airways (Pathway Figure Optical Character Recognition, ))
GRB2, IL6, IL6R, SOCS1, SOCS3, STAT3 (PMC1860037__F1; Role of interleukin 6 in a murine model of Crohn's ileitis: are cytokine/anticytokine strategies the future for IBD therapies? (Pathway Figure Optical Character Recognition, ))
EGF, LOX, TES (PMC2727126__F1; Noteworthy, the inhibition of this pathway through COX-inhibitors leads to induction of apoptosis and tumor growth reduction (Figure ) (Pathway Figure Optical Character Recognition, ))
IL12RB2, TYK2, VIP (PMC2093951__F9; NOVEL VIP SIGNALING PATHWAY IN T CELLS cAMP→Protein Tyrosine Phosphatase (SHP-2?)→JAK2/STAT4→Th1 differentiation (Pathway Figure Optical Character Recognition, ))
G6PD, GAPDH, PDC (PMC2728865__F2; Transcriptional Regulation of Metabolism Associated With the Increased Desiccation Resistance of the Cactophilic Drosophila mojavensis. (Pathway Figure Optical Character Recognition, ))
APC, CDH1, GSK3B (PMC1850660__F1; Summary of established Beta-catenin pathways (Pathway Figure Optical Character Recognition, ))
CIT, CS, MAL (PMC1991338__F1; ZIP1 expression and zinc accumulation in the pathway and bioenergetics of citrate production and citrate oxidation in normal versus malignant prostate cells (Pathway Figure Optical Character Recognition, ))
AR, CGN, ESR1, SRD5A2 (PMC3111844__F1; Overview of Androgen Metabolism Pathway Genes Considered, Including Candidate Genes and Genetic Variants Studied (Pathway Figure Optical Character Recognition, ))
GAD1, GAD2, GRM2, GRM4, PRKCG (PMC3107442__F5; Transcripts (p < 0.05) involved in cell signaling (Pathway Figure Optical Character Recognition, ))
BDNF, GDNF, MTOR, RET, RHEB (PMC3179880__F2; Functional role of skeletal muscle-derived neurotrophic factors after exercise (Pathway Figure Optical Character Recognition, ))
NGF, PGF, PLG (PMC2096753__F1; Summary of purinergic pathways involved in microglial response (Pathway Figure Optical Character Recognition, ))
CARS1, CHFR, MUTYH, PMS2, SART3 (PMC2860235__F7; FunCoup subnetwork of candidate cancer gene RPA1 surrounded by functionally coupled known cancer genes (Pathway Figure Optical Character Recognition, ))
MTOR, TSC1, TSC2 (PMC2045534__F6; Schematic model of the role played by GADD34 and the mTOR pathway in the suppression of viral replication (Pathway Figure Optical Character Recognition, ))
CD28, CDK4, GRB2, LAT, LCK, NPAT (PMC2567351__F1; T Cell Receiptor Signaling Pathway (Pathway Figure Optical Character Recognition, ))
APC, CD28, IL2, IL21, IL2RA, IL2RB (PMC2932677__F1; Diversity and Plasticity of Th Cell Types Predicted from Regulatory Network Modelling (Pathway Figure Optical Character Recognition, ))
EGFR, INSR, KRAS, MET (PMC2880454__F1; Targeting the cancer kinome through polypharmacology (Pathway Figure Optical Character Recognition, ))
APC, CAD, GSK3B (PMC3196058__F2; Dynamic Role of Beta-Catenin in Synaptic Plasticity (Pathway Figure Optical Character Recognition, ))
ASCL2, FGF8, GATA2, IDS, NODAL, SMAD7 (PMC2888385__F6; Nodal-Smad2 signaling regulation of the BMP pluripotency pathway in mouse ES cells (Pathway Figure Optical Character Recognition, ))
C2, CDK2, FEN1, PCNA (PMC1315902__F2; Multiple roles for kinases in DNA replication (Pathway Figure Optical Character Recognition, ))
TRA, TRB, TRH (PMC3163779__F1; Thyroid hormone action is modulated by the deiodinases (Pathway Figure Optical Character Recognition, ))
HIF1A, ING4, VHL (PMC2094118__F1; The HIF1 pathway in normoxia (A) and hypoxia (B) (Pathway Figure Optical Character Recognition, ))
